Disease: Glanzmann thrombasthenia 1
Species: Drosophila melanogaster
Database: Alliance of Genome Resources disease annotations
Description: A blood coagulation disease characterized by autosomal recessive inheritance of failure of platelet aggregation and absent or diminished clot retraction that has material basis in mutation in the ITGA2B or ITGB3 genes on chromosome 17q21.32.
Identifier: DOID:2219
Synonyms: BDPLT2; deficiency of GP 2b 3a complex; Glanzmann's thrombasthenia; Glanzmann thrombasthenia; Glanzmann Thrombasthenia, Type A; Glycoprotein Complex IIb IIIa, Deficiency Of
Parent terms: is a blood platelet disease; is a Inherited Blood Coagulation Disease
Evidence codes: IEA electronic annotation

Associated genes (4):
- scb (scab): implicated via orthology, IEA based on ITGA2 (Hsa)
- mys (myospheroid): implicated via orthology, IEA based on ITGB3 (Hsa), Itgb3 (Mmu)
- if (inflated): implicated via orthology, IEA based on ITGA2B (Hsa)
- ItgaPS4 (Integrin alphaPS4 subunit): implicated via orthology, IEA based on ITGA2 (Hsa)
